# PD046532

Organism: Homo sapiens
Source: Probes & Drugs

Targets (20):
- ADRA2C (adrenoceptor alpha 2C): biochemical pActivity 6.78
- NISCH (nischarin): biochemical pActivity 5.68
- HTR2C (5-hydroxytryptamine receptor 2C): biochemical pActivity 7.27
- ADRA2B (adrenoceptor alpha 2B): biochemical pActivity 6.01
- ADRA2A (adrenoceptor alpha 2A): biochemical pActivity 6.14
- ADRB1 (adrenoceptor beta 1): biochemical pActivity 5.04
- DRD2 (dopamine receptor D2): biochemical pActivity 5.55
- ADRB2 (adrenoceptor beta 2): biochemical pActivity 5.93
- HTR1B (5-hydroxytryptamine receptor 1B): biochemical pActivity 6.07
- CHRM5 (cholinergic receptor muscarinic 5): biochemical pActivity 5.82
- HTR1A (5-hydroxytryptamine receptor 1A): biochemical pActivity 6.42
- HTR2B (5-hydroxytryptamine receptor 2B): biochemical pActivity 8.22
- SIGMAR1 (sigma receptor chaperone 1): biochemical pActivity 5.41
- CPT2 (carnitine palmitoyltransferase 2): biochemical pActivity 5.74
- CHRM3 (cholinergic receptor muscarinic 3): biochemical pActivity 6.16
- HTR7 (5-hydroxytryptamine receptor 7): biochemical pActivity 6.01
- HTR6 (5-hydroxytryptamine receptor 6): biochemical pActivity 5.87
- HTR1D (5-hydroxytryptamine receptor 1D): biochemical pActivity 7.07
- HTR1E (5-hydroxytryptamine receptor 1E): biochemical pActivity 6.38
- HTR2A (5-hydroxytryptamine receptor 2A): biochemical pActivity 8.43
